Organism: Homo sapiens
Source: ChEA3 tissue library, upper GI
Content: genes co-expressed with the factor in samples of this tissue

Co-expressed genes (300):
SCRT2, NPM1P18, CNOT7P2, MTCYBP4, SUCLA2P1, RP11-356O24.1, RP11-571F15.2, RP4-673D20.6, FEZF1, RP1-152L7.8, NTS, ANP32BP3, TXNL4B, TCN2, RPL12P30, EVC2, TRBC2, PPIL6, RPL12P37, NIPAL4, MANBA, GTSF1, ZNF8-ERVK3-1, MDH1B, USP12,
ENOX2, USH2A, OTUD3, NME9, RP5-1022E24.6, RP5-882O7.1, CTB-134H23.3, FERRY3, DMRT1, FAHD2A, SLC38A9, FAAH2, COA8, SUZ12, PLPPR3, FNDC4, BEND3, RBAK, ANKRD18DP, CCDC74B, ZNF524, PTS, CSMD3, ASB18, LMOD2,
MAT2B, PATE2, ANXA7, DFFB, AFG3L1P, SRCIN1, FAR2P1, MCOLN2, PEX12, AGGF1P8, C14orf119, WNT7A, KNOP1P5, RP11-134E15.2, ZNF496, RP4-665N4.4, TXNDC2, LRRC77P, COX6CP3, AC026369.1, AC073464.4, PDGFC, RP4-539M6.19, CTC-287O8.1, KCNK6,
AC009303.3, RP11-444J21.2, AC083875.2, GIPC2, SIGLEC14, ZNF709, BMS1P15, C12orf60, HMGB1P26, PXMP2, PAH, TMOD1, PLEKHG1, CYSLTR1, RP11-421N8.1, RP11-63P12.2, FAHD2CP, AGAP2, KRT18P27, PHAX, CTNNAL1, ANKS4B, PSTPIP1, CEP170P1, EXOSC4,
CTB-79E8.3, RBMX2, TTC12, COA6, RP11-416L21.2, KLHDC1, CISD2, STRADB, GRIN2B, EIF3EP2, CTC-448F2.6, PCDHA4, RP11-426L16.10, MED18, TRIM62, CIMAP3, C8orf34, DLGAP3, RTKN2, GLIS3, ACSM2B, UBL3, AC012354.8, CAMKMT, ELMOD1,
PODNL1, PHOSPHO2, HRG, ITGBL1, KRT18P10, EDAR, VAMP4, CNGB3, RP5-1000K24.2, ZNF271P, GLRX2, PHEX, PEX16, SEC11A, GTF2IP11, TRUB2, LUC7L, KYNU, MPV17L, ELK3, DOK1, F8A3, RSRC1, RP4-706A16.3, ADIPOR1,
IFT22, HYCC2, TFB1M, RP11-777J24.1, NXPE3, TLCD2, CYP46A1, DRAM2, MB21D2, SLC6A20, SHISA9, OPRM1, VTI1A, HCAR1, PLEKHA1, FAM153B, CCDC122, CYSLTR2, SCD5, TXLNG, SHPRH, CCDC169, GNRHR2, ZNF225, KCNV1,
ZMAT2, MIB2, ERVW-1, KCNJ15, LRP1B, IRAK1BP1, FSIP2, ANKRD20A7P, GON7, DDHD1, CTD-2021A8.2, FBXO15, ANXA13, FAM241A, MB, SAG, TSLIG3C, XKR6, GAS2L2, MNAT1, DNAL1, RPH3A, PGBD4, FAM228B, COX6B1P4,
SLC25A26, TMEM182, CENPW, TTC7B, SLC5A12, MAB21L3, GPX6, HINT2, SLC35G5, ACAP1, CENPM, CFAP92, TMPRSS4, SRSF8, EIF2A, GID8, DCAF12L2, SELENBP1, MX2, RP11-849H4.2, HBG1, STK3, PSG1, LRRC46, MMS22L,
MCF2L2, HLA-DQA1, PTPN14, RNASEK-C17orf49, ZNF615, HERC2P9, TMEM45A, COA3, CFAP107, PAK1IP1, BCL2L12, CUTC, ZNF471, MTRFR, SRD5A1, CEP41, SPA17, RNF10, PPIAP29, GXYLT1P4, NCF1B, FOXL2NB, BTBD10P2, TMEM212, CCL28,
C17orf75, ERI3, ERCC2, HS3ST6, ROPN1B, GOLGA8R, ATP10B, CRYBB2P1, ZNF169, PPP1R3D, ACP3, ZNF619, RP4-775C13.1, ZNF780A, MR1, TTC34, TBC1D8B, POMGNT2, REL, PTMAP2, CLCN3, LL22NC03-80A10.6, FCRL5, PGLYRP4, LINC02898,
MIPOL1, MTFP1, NHSL2, GUSBP1, SMARCA4, SPATA6L, ZNF527, OR7E94P, RFX8, KLRD1, NAPG, HSPB9, PIGN, PROSER3, POLR3D, PWWP2B, CYP2B6, LRRC74B, NOPCHAP1, AKAP6, PPM1A, YWHAQP5, GK5, TCEANC2, CTSLP2

Transcription factor: ZNF675 (zinc finger protein 675)
